# Nr2f1 (nuclear receptor subfamily 2, group F, member 1)

Organism: Mus musculus
Source: TransmiR v3, literature

Activated microRNAs (1):
- mmu-mir-140: PMID 24349493
